Joubert syndrome 17
Homo sapiens, GenCC gene-disease validity submissions

Identifier: MONDO:0013824

Genes (1):
- CPLANE1 (ciliogenesis and planar polarity effector complex subunit 1): definitive (autosomal recessive, ClinGen) PMID:22425360 PMID:24178751; definitive (autosomal recessive, Illumina) PMID:24178751 PMID:25877302; strong (autosomal recessive, Labcorp Genetics (formerly Invitae)) PMID:186216 PMID:188776; definitive (autosomal recessive, Laboratory for Molecular Medicine); 1 more
